negative regulation of cardiac muscle tissue development (GO:0055026)
Mus musculus, miEAA, GO Annotations indirect mature

microRNAs (1):
mmu-miR-124-5p
